PMC9691391-7945884.f3.pdf-72-ENSG00000151500 THYN1
Homo sapiens, Enrichr library Rummagene transcription factors

Study: PMC9691391
Set type: gene sets mined from supplementary tables of open-access papers
Resource: https://rummagene.com/

Genes (46):
- ADGRE2 (adhesion G protein-coupled receptor E2)
- ADGRE5 (adhesion G protein-coupled receptor E5)
- AKAP8 (A-kinase anchoring protein 8)
- ATF2 (activating transcription factor 2)
- BAMBI (BMP and activin membrane bound inhibitor)
- BDH1 (3-hydroxybutyrate dehydrogenase 1)
- CAPRIN2 (caprin family member 2)
- CHAMP1 (chromosome alignment maintaining phosphoprotein 1)
- CLPP (caseinolytic mitochondrial matrix peptidase proteolytic subunit)
- DLST (dihydrolipoamide S-succinyltransferase)
- DMAC2 (distal membrane arm assembly component 2)
- EIF4A3 (eukaryotic translation initiation factor 4A3)
- EPB41L4B (erythrocyte membrane protein band 4.1 like 4B)
- ERO1A (endoplasmic reticulum oxidoreductase 1 alpha)
- EXOC2 (exocyst complex component 2)
- FAM20C (FAM20C golgi associated secretory pathway kinase)
- FHAD1 (forkhead associated phosphopeptide binding domain 1)
- G3BP1 (G3BP stress granule assembly factor 1)
- GNB4 (G protein subunit beta 4)
- ISYNA1 (inositol-3-phosphate synthase 1)
- KANSL1L (KAT8 regulatory NSL complex subunit 1 like)
- LMO1 (LIM domain only 1)
- MAN2B2 (mannosidase alpha class 2B member 2)
- NMNAT1 (nicotinamide nucleotide adenylyltransferase 1)
- NPAS2 (neuronal PAS domain protein 2)
- OXR1 (oxidation resistance 1)
- PAIP2 (poly(A) binding protein interacting protein 2)
- PCDHAC2 (protocadherin alpha subfamily C, 2)
- PMM2 (phosphomannomutase 2)
- RNF112 (ring finger protein 112)
- RPL5 (ribosomal protein L5)
- SEPSECS (Sep (O-phosphoserine) tRNA:Sec (selenocysteine) tRNA synthase)
- SEPTIN5 (septin 5)
- SFI1 (SFI1 centrin binding protein)
- SLC35B1 (solute carrier family 35 member B1)
- SMIM29 (small integral membrane protein 29)
- STK17B (serine/threonine kinase 17b)
- SYNPO2 (synaptopodin 2)
- TERF1 (telomeric repeat binding factor 1)
- TLK1 (tousled like kinase 1)
- TPM2 (tropomyosin 2)
- TRA2A (transformer 2 alpha homolog)
- UBL4A (ubiquitin like 4A)
- VEZT (vezatin, adherens junctions transmembrane protein)
- ZFP64 (ZFP64 zinc finger protein)
- ZNF880 (zinc finger protein 880)
